Organism: Xenopus tropicalis
Source: Alliance of Genome Resources disease annotations
Evidence codes: IEA electronic annotation

Associated genes (1):
- snupn (snurportin 1): implicated via orthology, IEA based on SNUPN (Hsa)

Disease: autosomal recessive limb-girdle muscular dystrophy type 29
An autosomal recessive limb-girdle muscular dystrophy characterized by onset of muscle weakness predominantly affecting the proximal lower limbs, although upper limb involvement also occurs that has material basis in homozygous or compound heterozygous mutation in the SNUPN gene on chromosome 15q24.
Identifier: DOID:0061134
Synonyms: LGMDR29; SNUPN DEFICIENCY MUSCULAR DYSTROPHY
Parent terms: is a autosomal recessive limb-girdle muscular dystrophy
